gastrointestinal inflammation
Homo sapiens, Harmonizome dataset GWASdb SNP-Phenotype Associations

Link: http://jjwanglab.org/gwasdb/gwasdb2/gwasdb2/go_trait/HP:0004386
Set type: phenotype
Association: gene-phenotype associations by manual GWAS curation
Measurement: genetic association by data aggregation from genome-wide association and other genetic association studies

Genes (386):
IL23R CARD9 CARINH ACKR1 MST1 HBB FCGR2A ZNF300 INAVA BCO2 TNFSF15 PUS10 IL18 TEX12 IL38 PTPN2 IL33R ZGPAT STAT3 IL27 GPR35 ABO CDC37 ZMIZ1 CCHCR1
ATG16L1 SRD5A2 UBE2L3 DPY30 OR51F1 SPAST RORC CRP SMAD3 ADCY3 TSPAN14 PARK7 NLRC4 SLC30A6 FEN1 FLJ31356 NOD2 GPR65 TTL GPR183 HORMAD2 NDFIP1 OR10J1 OR51B5 CR1
CDKAL1 CADM3 TRAF3IP2-AS1 IL18RAP BLTP1 ERAP2 DENND1B INTS11 TUBD1 CD6 ZNF831 FCER1A PNKD THADA STAT4 MAP3K8 RIT1 CRTC3 BACH2 ATP2B4 LSP1 IL2RA SLC9A4 TM9SF4 LPXN
C10orf55 DNMT3B PRKCB IL18R1 ATXN2L HDAC7 IPMK DUSP16 DAP RGS14 SNX20 CCR2 SURF4 CYP4F8 CDH13 APBB1IP FRMD6 COMMD10 APEH POMGNT2 DRGX SPON1 ZNF804A NKX2-3 FAM135B
NPAS3 AHCYL2 SLC9A2 SBNO2 OTUD3 DDC LACC1 NR1I2 OR51E2 MAST2 SLC24A3 DIS3L2 MTHFD1L PLXNA4 BSN CNNM1 PLEKHA6 PRKN IL1R1 FAM53B RTEL1 CIAPIN1 MAML2 STON2 WWOX
MEIS1 MTMR10 HNMT POLR2C TSHZ2 STAC CCNY HNRNPUL1 BTNL2 IL36R OR13D1 CHST11 NR5A2 GABRG3 SEMA6A LRRTM4 LOC648987 RYR2 ZNF329 HIVEP3 OPCML LOC400927 LINC01587 GNA12 DCLK1
KSR1 SP140 PLCL1 DEPTOR IFNGR2 FUT2 AMT LOC285626 SCAMP3 CEP43 TYK2 IL10 GSDMB BANK1 ATG16L2 NFKB1 ANKRD55 RNASET2 CLN3 TMEM258 CACNA2D1 GCKR PPP5C RSPO3 TNFSF8
KIF21B DNMT3A ITLN1 PTGIR TAP1 JAZF1 CPEB4 PER3 SLC22A23 ZNF365 ELF1 TEX9 SFMBT1 MLN NKD1 SLAIN2 DSCAM SKAP2 ZFP90 CAVIN1 TCF4 CYLD DAG1 IL7R IL17REL
JAK2 TCTA NRAD1 OSBPL3 C1orf141 SLC22A4 HLA-DQB1 NOTCH1 LYRM4 RHOA FCHSD2 NICN1 IL26 BCAS3 CD244 PSORS1C3 ADAD1 GRK5 SHROOM3 TSBP1 USP4 PAK6 SLC35D1 STAT6 HDAC9
LOC285484 CIITA NELL1 ITGA9 BSN-DT HLA-DOB DNAI4 CDC42SE2 WDR27 CAMK2G LDLRAD3 IL3 MYH16 CARD8 SATB2 RAPGEF5 TAB1 ERICH5 TMEM47 MIER1 RAPGEF6 IQCB1 ACSL6 ZDHHC23 SNTB1
LAMB1 DSG1 ZBTB16 F11 CAPZB CCDC169 GPSM3 LOC728637 RUNX3 HCN1 CIBAR2 ANKRD44 ZNF664-RFLNA TRAIP CCDC38 FOS CAMKV RALGDS IP6K1 AKAP13 SUGT1P3 NCF4 PRIM2 FNIP1 ZFPM2
TTC6 CACNA1C NEDD4L BATF IL1R2 BRD2 MUC21 PLCG2 MST1R PRPF18 RADIL FREM2 MON1A ZNF532 COL11A2 FDPS ESRRG ROR1 RHOU NOTCH4 ASH1L DZIP1 EPHB2 COL23A1 TET2
CHSY3 KAZN SORCS2 TNXB SEMA3F ATRNL1 CCDC91 SCN3A HLA-DPB2 CLSTN2 DNAJC13 VAMP3 MACROD2 RNF5 FBXL13 AGPAT1 HPSE2 MPP2 SORCS1 BCL9 POU5F1 LDLRAD4 TBC1D1 TCF19 AGER
TAGAP ANKS1A GPC6 MB21D2 KAT6B TAP2 ARHGAP19 GNG2 CLUL1 VSTM4 CHD9 RAB6B SLCO1B3 ZNF311 NAALADL2 TEX41 CSMD1 CD36 BRINP3 SULF2 MTMR3 QPCT CFB GDPD4 CCDC85A
HLA-DRA CSF2RB FHIT MARCHF11 SRPK1 COL19A1 SLC14A2 HLA-DQA2 MIPEP FERMT1 PDE8A TEK HLA-C PLPPR5 SPOCK1 NOS2 DNAH11 NPSR1 COL25A1 CNTNAP5 GRM5 SCUBE3 ITGB6 MINDY3 AGBL4
GRIN3A RAB12 PPP2R2B HLA-DQB2 MYO5B WDR46 IMMP2L SIDT1 SLC1A2 DIP2B SGCZ
